Organism: Homo sapiens
Source: Rat Genome Database disease ontology annotations
Evidence codes: IAGP association of genotype and phenotype

Genes annotated directly (2):
- TAF1A (TATA-box binding protein associated factor, RNA polymerase I subunit A): IAGP from ClinVar
- KIF20A (kinesin family member 20A): IAGP from ClinVar; IAGP from OMIM; IAGP from ClinVar PMID:25741868; 1 more

Disease: familial restrictive cardiomyopathy 6
A restrictive cardiomyopathy characterized by prenatal onset of severe restrictive cardiomyopathy predominantly involving the right ventricle, resulting in irreversible heart failure and early death that has material basis in compound heterozygous mutation in the KIF20A gene on chromosome 5q31.
Identifier: DOID:0061025
Synonyms: KIF20A-RELATED CONDITION; RCM6; restrictive cardiomyopathy 6
Parent terms: is a autosomal recessive disease; is a restrictive cardiomyopathy
